GO term: SUMO ligase activity
Species: Candida tropicalis MYA-3404
Database: Gene Ontology annotations
Description: Catalysis of the transfer of SUMO to a substrate protein via the reaction X-SUMO + S = X + S-SUMO, where X is either an E2 or E3 enzyme, the X-SUMO linkage is a thioester bond, and the S-SUMO linkage is an isopeptide bond between the C-terminal amino acid of SUMO and the epsilon-amino group of lysine residues in the substrate.
Identifier: GO:0061665
Parent terms: is a SUMO transferase activity; is a ubiquitin-like protein ligase activity
Aspect: molecular function
Evidence codes: IEA electronic annotation

Genes annotated directly (1):
- FGR3 (Fgr3p): enables, IEA
